RHETSININE
Homo sapiens, Probes & Drugs

Targets (8):
- ALDH1A1 (aldehyde dehydrogenase 1 family member A1): biochemical pActivity 4.85
- CASP1 (caspase 1): biochemical pActivity 4.8
- CASP7 (caspase 7): biochemical pActivity 4.8
- CYP3A4 (cytochrome P450 family 3 subfamily A member 4): biochemical pActivity 6.0
- HPGD (15-hydroxyprostaglandin dehydrogenase): biochemical pActivity 4.5
- HTR1A (5-hydroxytryptamine receptor 1A): biochemical pActivity 4.5
- KDM4E (lysine demethylase 4E): biochemical pActivity 4.55
- LMNA (lamin A/C): biochemical pActivity 4.7
